Ensifer sp.: curated Gene Ontology annotations
Source: UniProt-GOA
Evidence codes: EXP inferred from experiment

D-alanine 2-hydroxymethyltransferase activity (molecular function, GO:0050413)
- mshmt (2-methylserine hydroxymethyltransferase): enables, EXP PMID:18997407
